Organism: Homo sapiens
Source: GTRD 20.06 (part 16 of 16)
Method: at least one ChIP-seq meta-cluster of the factor in the promoter, -1000 to +100 bp from the transcription start site

Bound genes, continued:
PRKG2-AS1, TRAV3, ASNS, ENSG00000251548, ENSG00000228082, WIPI2, LOC105371735, RN7SL614P, TRPC3, NOL4L-AS1, LOC124903931, ATP4B, MTND6P22, FBXO11, GAB1, ENSG00000271013, TMOD4, SNX12, AP001496.2, CFAP206, ARHGAP35, AP001160.3, EDRF1, GSX2, FAM151B,
SMARCA5, ENSG00000243621, DOK2, LOC100631242, NRP1, MAST2, ENSG00000262903, AL590867.1, ENSG00000227080, WSB1, INTS11, CFHR3, RNU5A-7P, FBLN7, AP003774.1, TEDC1, ENSG00000238021, SERPINA5, ENSG00000219619, AL359682.1, ENSG00000269172, STKLD1, ZNF443, PPP1R3D, CBX7,
MIR6508, CHST6, AC103740.2, LOC105372066, TM4SF19, ZNF528-AS1, NEURL1-AS1, WDFY3, NIPA1, MTFP1, MAPK9-DT, ENSG00000253852, ZNF24, AL590723.1, LINC01743, LOC105377853, AL139280.1, SNORA63B, SLC30A6-DT, LOC105274304, POLR3G, DIAPH3-AS1, ENSG00000259661, LIPG, ENSG00000221990,
MIR592, LOC440180, DRC2, IL1R1, RNU6-82P, DGKD, ENSG00000235036, CPSF4, SCIMP, ENSG00000235786, OTOP1P1, ENSG00000233511, RAB5A, ESRP2, LOC124900394, EPCAM, CEDORA, CARNS1, ENSG00000249290, PRKN, RNU6-1096P, TUBAP13, SH2B1, AP3M1, MAPK10-AS1,
KLHL31, ENSG00000253917, TLR4, NFS1, AC003685.1, AC068389.2, TMEM183AP2, AC010401.2, ENSG00000255051, ENSG00000255595, ACOX3, ENSG00000279401, ZMPSTE24, ENSG00000253477, GPLD1, AC110792.2, RPL7P37, RN7SL465P, ENSG00000259424, IGLV9-49, RNY4P13, RUFY2, ENSG00000217067, MIDN, SF3B2,
AP001652.1, GTPBP4, MIR586, KMT2B, ACO1, TM9SF4, ENSG00000266208, RASSF10, ENSG00000250929, ENSG00000118976, DDX19A-DT, HES5, SFTPC, ASS1P10, ENSG00000279716, ENSG00000274310, ENSG00000230612, BCL2L15, AL031281.2, SH3BP1, LOC124900269, AL356752.1, CR559946.1, MT-TS2, MBD2,
CLDN18, NNMT, CRABP2, GABRE, EEF1B2, ZNF594-DT, ENSG00000270475, ENSG00000253401, ATG16L1, EPG5, ENSG00000197943, SAMM50P1, AGK-DT, AC084262.1, PRELP, TRAV6, IDS, PIGF, ALB, ENSG00000225418, DIS3L2P1, NAA50, MLYCD, MDH2, CAMSAP3,
PDIA2, TUBB8P3, AL133232.1, LOC124904756, ENSG00000218483, DKK1, WSCD2, AP003071.4, IGLV3-16, MNT, BORCS7, ACOT13, ENSG00000218029, AC008050.1, ITIH5, RN7SL14P, ENSG00000255933, ENSG00000281899, AC090948.2, ARSI, SIPA1L2, RPL4, PNPLA1, VDAC2, AL513211.1,
ATF5, REP15, PXDC1, SNORD115-29, POMGNT2, RPS21, AC122129.2, TRAJ46, RN7SL418P, PIP4K2C, DCAF15, LINC02492, ENSG00000239569, B2M, IFNA1, LOC100420707, RPS2P32, RNU6-1043P, SNAP25, AC005104.1, SSU72, ENSG00000228897, INSIG2, MTCO3P12, RHBDD2,
SPATA6L, GPR155, OR6C69P, ENSG00000274732, ENSG00000255947, RPL5P20, AL390066.1, AC099684.3, ENSG00000279883, MRPL37, ENSG00000232046, RN7SL268P, SNORD114-20, ZNF329, AL138686.1, AL354919.2, CCDC191, ENSG00000226364, ZNF121, PRKD3-DT, ENSG00000277640, GLIPR1, IL38, SMPD4BP, LINC02226,
FGL1, RBM12B, NTAN1, ASIC1, RN7SKP116, LOC124901521, AL096828.2, ENSG00000233674, CUL9, GINS3, MEX3D, AC068025.2, ENSG00000228411, RPL7AP8, SNORD115-44, AUTS2, ENSG00000275839, ANKS6, MIR4449, PPP1R9A, ENSG00000223874, IFITM10, INGX, AC015908.2, BRD9P1,
LINC01500, ZNF799, RMRP, CACTIN, DPY30, LINC00939, BRPF1, MIR8074, CNOT10, ENSG00000228196, LOC124904116, UGT2B28, AC009065.5, ENSG00000236068, SMIM24, GIMAP6, PCNX1, ENSG00000261245, MIR4703, ENSG00000254099, AP003059.1, YIF1B, CLTC, TADA2A, TIAM1,
TAFA2, MISP, MLLT10, ZHX2, ENSG00000213069, ENSG00000250114, TET1, CEP164, AFF4-DT, FADS3, AAR2, PSMB5, ZNF888, RPS10P14, C1QL4, ENSG00000231916, LHCGR, RFC1, MIR7854, RN7SKP15, LINC02903, FCRL6, AC068987.2, HTD2, RFX6,
RPP25, ENSG00000214321, ENSG00000239332, LINC01124, HACD4, TLR1, ENSG00000279900, PRRC2C, SLC9B2, TYSND1, EXT1, IGHVIII-5-1, ITPRIPL2, AC004888.1, ENSG00000239207, SEL1L3, RPL10P4, CPPED1, DLX4, SMAD9, AC008736.2, LOC107986400, ENSG00000229345, TMEM185B, H3C4,
UPP2-IT1, MUC7, TRIM3, LOC101928937, HID1, FCF1P3, ENSG00000234821, ZMAT3, PADI2, LIN52, RNVU1-2, LINC02898, WDR7-OT1, AC008395.1, TRAV14DV4, LINC01825, CSNK1G1, LINC03034, LOC100128833, COX8A, CFAP58, KRT20, AC247036.1, ENSG00000283149, RN7SKP117,
TRAV36DV7, POLE2, INSL3, KRT18P34, BORCS5, SOHLH2, AL138900.1, MRPL27, ENSG00000228665, ENSG00000223479, LOC124900481, RNU6-542P, FABP4, TALDO1, KPNA5, FAM47E-STBD1, TCF7L1, RNF31, KCNK9, CD1B, PICART1, ENSG00000216906, ERBB4, PENK, PTPRR,
ENSG00000270969, CFAP221, SNAPIN, MLH1, MTCO1P12, SLC22A25, CFAP77, NOTCH2NLA, ENSG00000256861, RAB6B, RN7SL825P, AC134508.1, RNY1, KRT18P55, ENSG00000263179, UNC5C, RGS10, UQCR10, LOC101929457, AC120498.2, ENSG00000270605, UBE2E2-DT, ENSG00000235672, MLLT6, ENSG00000239405,
LINC01692, ENSG00000235303, ENSG00000225879, AL445222.1, SMAD7, MGAT4C, SPRR2A, POLR3F, ENSG00000248122, LOC105378798, SNORD38D, AC013509.1, GCSHP5, AL451140.1, TTN, ENSG00000233659, CACNG8, KLHL29, AC005562.1, EIF4E2, BTN3A2, MIR629, LINC01837, H3P33, MIR6500,
PRPF8, LHFPL4, SNRPD1, ENSG00000199218, MIR941-4, ENSG00000250602, ENSG00000277568, ENSG00000232633, ENSG00000223873, ENSG00000232273, ENSG00000188002, ENSG00000271538, AKT1, MIPOL1, ENSG00000203616, UNC5CL, ENSG00000225329, KRABD4, AC138965.2, AC013564.1, OSR1, ENSG00000267001, TMEM127, NXPE1, ENSG00000253394,
ENSG00000223475, TRBV20-1, RHBDL1, ENSG00000279885, MTMR12, ENSG00000283382, ENSG00000256407, ENSG00000225531, GRB2, H2AC2P, ENSG00000229010, MRPS21P8, ZDHHC9, AC007448.3, LOC124903615, PRKAR2B, LINC02899, PKP4-AS1, CYP4A11, ENSG00000223910, SNORD46, PFKP, SCARB2, RNU7-30P, OR6K4P,
RPL24, IGBP1P3, AC011471.2, AC111149.1, PFDN4P3, RPL17, AC140481.2, ENSG00000231711, SARS1, LINC01968, AREG, AC004975.2, LPP-AS2, ENSG00000259720, NRK, EGR3, RNU7-183P, AC105393.2, CRLS1, ENSG00000263748, ZNF335, SNORD37, ENSG00000230046, ENSG00000279117, DAGLA,
ENSG00000259441, TOMM22P4, ANKRD33BP1, LORICRIN, AC073508.3, ENOX1, TMEM145, PROX2, TTC29, RRBP1, RPL17P47, ENSG00000250099, MIR301A, AC135388.1, DLL4, LINC01849, CCR12P, REXO2, ENSG00000270423, SQLE-DT, C16orf95, IFI16, AC009754.1, ATIC, SPOCK1,
FYTTD1, PSMD6-AS1, HP, ENSG00000256953, RNU6-446P, LCIIAR, ENSG00000224066, ENSG00000226200, CRYM, LIG4, MIR4747, LINC01210, MIR99B, INPP5K, MIR4273, AC009387.1, USP41P, CORO7, ENSG00000258690, SNRPGP12, RPP30, THOP1, AC018926.1, OR52B6, NDUFB4P10,
AC005696.1, STRN3, ENSG00000261072, ENSG00000272367, MIR3132, HSD3B7, SSH3, FAM149B1, M1AP, SLC22A7, AL138767.1, TRIM60, C4orf33, MRPS10P1, DYNC2I1, DIO3OS, ENSG00000235790, AC106739.1, LOC124902013, FEM1C, REPIN1-AS1, RNU6-1084P, ATXN8OS, LGALS16, ENSG00000213300,
LINC00645, BECN2, XKR5, CNGB1, RNU7-195P, PRSS51, RN7SKP23, RNA5SP150, LINC00837, AC010595.1, ENSG00000228098, ENSG00000277782, JMJD4P1, ROCK1, MT1JP, IGHG2, OCA2, ENSG00000259405, CCDC102B, GTF2H1, ENSG00000249237, LOC124907878, LOC107986448, LOC105375924, ENSG00000267693,
OSER1-DT, RNA5SP527, PCAT19, TMEM131L, GAPDHP51, BMS1, MCFD2, ENSG00000259275, WDR49, PLEKHB2, KLHL27, HBQ1, PELP1-DT, RPL13AP13, RPL30, ENSG00000258491, TNFRSF21, BCR, SWI5, CCZ1B, ADAMTS7P4, AL589923.1, NPR1, AC093838.1, TNFSF8,
ALX3, RPS2P19, ENSG00000270282, FLJ33534, OR8Q1P, RPS6KB1, POP7, OTULIN-DT, VAV1, TRBJ1-6, POSTN, ENSG00000179342, ENSG00000280388, ENSG00000259692, ENSG00000238279, GPR50-AS1, CRADD-AS1, SLC38A6, AC084864.1, TNFRSF10A, ENSG00000137843, LINC03093, AL133320.2, MIR320C1, LINC01365,
ENSG00000258469, TAS2R6P, PTS, NAPA, VEZF1, POLL, CD101-AS1, FKBP6, ENSG00000215237, ENSG00000271190, KAT2B, PCOLCE2, ENSG00000258284, KERA, MAMLD1, CPLX4, MPPE1, MIR4427, LINC02429, DPM3, ENSG00000226212, ANAPC13, ENSG00000238143, BCL2, XPR1,
LRRC69, COMT, OLMALINC, SENCR, LINC00351, ENSG00000233037, LOC115308161, MEIS3P2, OTOL1, FAM171A1, ENSG00000228446, ENSG00000244879, AL117350.1, FAM229B, AC105271.1, ZNF687, ENSG00000258893, SLC46A1, SEC14L4, LINC01455, AC037487.1, GAGE13, ZBTB10, GMDS, FBXO7,
NOX4P1, LINC02522, ENSG00000227653, AC079921.2, GRIPAP1, SYCP2, RNU6-883P, NCOA7, TMEFF2, LINC03223, RNU6-728P, AC011498.1, AC005920.3, PCDHB15, EREG, ENSG00000278872, DEFB136, OR14A2, AC008840.1, AC018716.1, TPH1, H2BC15, CEP152, GPR137, PPWD1,
ENSG00000274949, KRT15, ZSWIM9, FAM157A, LINC02200, RN7SKP297, LINC01811, ARHGAP23, ENSG00000236811, LINC01778, ENSG00000217268, TRIL, ENSG00000227817, LOC105369908, LOC100506274, ENSG00000243680, CALHM4, GP5, TUBGCP2, SLC39A12, USP46-DT, LOC442427, RNU2-69P, KRTAP20-4, ENSG00000275400,
ALG2, ACADM, P4HB, ENSG00000235813, NFAM1, SEMA3F-AS1, NUDCD1, ENSG00000259060, FHIP2A, ENSG00000279218, LOC124904580, LINC01485, VGF, LRRC42, LOC101929130, ENSG00000229399, SSH1, TMEM132D, CACUL1, PFDN2, MIR6801, RHBDD3, AC103876.1, ENSG00000181977, AL008733.1,
PIGUP1, ENSG00000244652, LINC01586, ELP5, AP003550.1, FBXO43, ENSG00000230886, ENSG00000262831, PIM3, CYP4F3, RIPK1, ST6GALNAC1, CAMKK2, DCP2, ST13, MTR, LOC102723604, MMP11, RNF157, KIF2C, TRAJ39, PRR27, AC067747.1, SCN8A, DCTD,
CYP27C1, MIS12, RN7SL363P, SFTA2, ENSG00000254966, ENSG00000280160, SMG9, MTHFD2P7, NCR1, ENSG00000278487, ZNF140, TSPAN19, SCAMP5, RNU7-74P, ZC3H4, POLR1A, ENSG00000281039, TIMP2, AL031714.1, ENSG00000213601, GMCL2, RPLP0P12, PRAG1, SOCS5P1, ENSG00000278892,
LOC105377329, CDC7, ENSG00000249514, AC087721.1, ENSG00000257097, LOC102723831, ENSG00000230980, FAM174B, ZFP64, ENSG00000255664, LOC390332, LRRC56, PIK3CG, AL121809.2, SLC16A11, ENSG00000231231, SOX21-AS1, UQCRHP4, EFHC2, TM6SF2, MIR548AJ1, ENSG00000234717, VIP, MCF2L, TMSB4XP3,
ENSG00000249141, LOC124907890, MIR135A1, ENSG00000279512, AC130456.4, TAP1, LINC01824, LINC01304, ZKSCAN1, ENSG00000258224, SAP30, ENSG00000259635, HEMGN, PIK3R1, ENSG00000279845, NFIC, ENSG00000260347, NR6A1, KDR, MIR6745, HELZ, SLAMF8, AC092807.3, UQCRQ, ENSG00000237389,
RN7SKP188, MED12L, TDRD15, LINC00847, PCNX3, LOC100419700, BTN3A3, AC009831.1, ENSG00000271298, MAPK10, OSBPL7, CASP4LP, OR52E1, ENSG00000255535, LINC00629, GLT1D1, ENSG00000168852, ENSG00000253590, AC026461.3, PMEL, LINC02265, AK2, MIR3149, ARHGAP11A, DNAJC11,
GPR199P, FTH1P25, RNA5SP395, L3HYPDH, ENSG00000274114, ENSG00000271423, CDCA7P1, RNU6-611P, TMEM61, MAEA, AC108002.1, KLF13, NRG3-AS1, ENSG00000224566, ABHD14A, SELPLG, NINJ2-AS1, ENSG00000279737, PIERCE1, ATP6V1B2, ENSG00000226427, ENSG00000188646, ENSG00000236445, CPQ, AC069542.2,
TMEM126A, MINAR1, GAPDHP58, NEK11, ENSG00000280247, ZDHHC8, SNORA58B, LINC01870, LOC124902542, ENSG00000237380, MTERF3, ADAMTS7P1, ENSG00000214347, CLEC12B, IL23A, KIAA1217, LOC124900423, ENSG00000243044, FAM237A, ENSG00000226133, ENSG00000259160, HYLS1, MTCL1, ENSG00000250678, ACKR3,
ZFTA, BMPR1AP1, MIR6781, SLC25A39, MIR4746, ENSG00000228512, LOC124903852, LDHD, AC110921.1, ENSG00000280316, PANO1, MIR7852, RREB1, SETD1A, TRIT1, ENSG00000172014, VXN, LRRK2, AC103769.1, FAM99B, EIF4ENIF1, MTATP6P1, ALDH1A3, DNAJC21, AZGP1P1,
LOC401442, ENSG00000278708, LOC153910, PSAT1P3, AC034102.3, ENSG00000172186, ENSG00000248785, NDUFS3, ENSG00000258674, TPRN, ENSG00000274245, AL139124.1, AC006116.9, ENSG00000179101, TMUB2, AC105105.2, RN7SL569P, ENSG00000177447, ENSG00000229036, POGLUT3, MIR491, ENSG00000279286, ESRRB, EPHB6, KRT18P67,
LOC105379100, TMEM207, KLHL24, PGM2L1, AC079949.1, RNF213-AS1, SLC6A3, LOC124904695, MIR3941, GSDMD, MINDY3, ENSG00000258806, CALN1, VPS11, ASPG, RBM18, CYP2A7P1, ENSG00000283580, CD14, SLFNL1-AS1, SNORA47, LINC00941, ACSL6, ENSG00000231840, ENSG00000261349,
ADHFE1, NOP56, TOPAZ1, AC063947.1, ZNF266, ZNF670-ZNF695, MIR1238, ENSG00000272205, ENSG00000223508, ANKRD24, FRRS1L, ENSG00000274740, NEFM, ENSG00000228036, DRG2, ZNF337-AS1, BMPR1A, ENSG00000253348, AC090198.1, ENSG00000274562, CDK2AP2, AC022007.1, TERB2, NALF1, PCBD2,
ENSG00000279745, ENSG00000275069, MTND2P27, AL133329.1, ENSG00000258477, CASC8, AC124319.2, NOC3L, SHROOM2, ENSG00000254170, ENSG00000254065, ENSG00000224208, NPRL2, AC114489.1, RPL30P9, ENSG00000265313, ENSG00000274328, LOC124906343, ARRB1, RBISP4, ENSG00000255145, ENSG00000203648, DTWD1, CLN3, ERBB3,
TOMM20P3, ENSG00000272647, SNRNP200, RNU1-73P, IPO5, BRD2, ENSG00000249212, ENSG00000254786, PSMA3-AS1, LINC00327, ENSG00000228154, NPHP3, SLC4A3, CPSF1, RNA5SP407, ENSG00000212528, POM121L13P, APP, ENSG00000233797, RPL23AP48, ENSG00000242520, PDGFB, ENSG00000220204, ZDHHC18, ENSG00000228703,
ENSG00000253688, PIGR, GDF5, CANX, AC009095.1, EFHB, RAD54L2, RDX, CD58, ANKRD33, RNU7-160P, GNPTG, LRRC14, MIR4694, ENSG00000238266, AC093752.2, NUP43, MIR7150, ENSG00000250129, MPZL1, ARHGAP39, ABCA5, AL096814.1, RN7SL208P, ENSG00000229707,
PPIAP75, USP39, GLCCI1, ENSG00000250609, DYNLT2B, ENSG00000269471, SPTLC1P5, NDUFS6, SPCS1, GIPC1, ENSG00000215049, ADAM15, HAGH, TTC19, AGTRAP, ENSG00000234259, AL645924.1, DNAJB13, PDE4B-AS1, GNL3, RASGRP3, RNU6-665P, CSNK1G2, ENSG00000263648, ENSG00000261759,
CAPN3, ENSG00000212127, CORO1C, SPINT2, TMPRSS11D, ENSG00000226976, SLC25A4, LINC01198, INTS3, INSM2, FBXO44, ENSG00000240524, ENSG00000281593, ENSG00000267228, MAP7, CYP20A1, LOC100132172, CYP4B1, MIR3153, MRPS34, FABP3, AC010387.1, CITED1, RNF139-DT, TMEM150C,
CECR3, SUCLA2, DDX19A, AC034195.1, MGC27382, RN7SL309P, LOC124900916, TRIM5, ENSG00000237163, ENSG00000260766, RPL21P34, PHF6, JPH3, PBX1-AS1, ENSG00000248795, LINC02210-CRHR1, ENSG00000241529, KIAA1328P1, SNORA59A, TBC1D3P5, PSMB2, IGHV3-57, ENSG00000177822, MIR576, LINC01772,
LINC02443, LINC02818, ENSG00000248564, MIR7153, AP001615.1, CORO1A, ENSG00000224565, AL590483.2, DPM1, SMARCA2, PAIP1, SOAT1, IRF4, AC004054.1, ZC2HC1A, ENSG00000258125, ENSG00000233851, LOC101928450, STRADB, PAFAH1B2, PDP2, ENSG00000229742, ENSG00000227532, DGAT2L7P, AL358473.1,
AL133410.1, RN7SL822P, RPL6P15, ENSG00000281227, LOC392436, USPL1, AC016687.2, MIR4734, RNU6-62P, ENSG00000244239, AL359745.1, ENSG00000259843, RN7SL605P, PABPC4, ENSG00000233937, KCNT2, AF067845.1, LINC02954, BRCA2, AMIGO2, ENSG00000269859, AP003355.2, AL592148.3, VPS37A, AC026414.1,
ATP5MFP7, MORN4, MYO10, RNU6-14P, RAB17, ORAI3, RNU6-796P, SIGLEC1, ANKHD1-EIF4EBP3, DBR1, SPATA1, CCDC169-SOHLH2, AC007342.1, TMC7, ENSG00000263020, SEPTIN2P1, SYNGR3, ENSG00000258592, MED23, OR52E6, RNU6-405P, NELL1, TET2, AC025576.1, RPL32P29,
BBS4, RNA5SP360, HDLBP, TERB1, FAM167A-AS1, ENSG00000280440, TANGO2, NIFKP9, RPS17P12, GNGT2, FOXO1, RPL29P2, AZU1P1, GRPEL2, DNAI2, NAA30, RASL11B, PRDM10, AC009720.1, EIF3G, AC110285.5, ENSG00000275945, AP000897.1, RPL31P51, CCDC17,
INTS13, RNU1-124P, LINC02064, ENSG00000225670, ENSG00000272639, TNNI2, SMCR8, ENSG00000220326, ENSG00000274944, INHBB, ENSG00000249973, RAB43, CABP1-DT, AC244021.2, ETNK2, VWA8-AS1, ENSG00000183688, PENK-AS1, SLC8A2, GIHCG, ST3GAL4, AL592043.1, AC117386.2, GPX7, AC090970.2,
UCHL1, NCAPD3, TTLL1-AS1, TM2D3, RPL23P4, HNRNPA2B1, ENSG00000213877, SMARCD3, LINC02662, LOC100419812, BRMS1L, DYNC2H1, UAP1L1, SIPA1, ERP27, GLYCTK, AL139002.1, PLEKHB1, AC006238.1, AC022098.4, AC114488.3, TSC1, ENSG00000281469, ILKAP, SMG5,
AP003385.3, LOC124900185, MCHR1, ENSG00000238123, SH3GL3, ENSG00000146147, NF1P12, LINC01480, BCAT2, KRT18P32, NXNL2, LOC100288172, ENSG00000201600, ENSG00000256721, AL512274.1, IFNK, GGACT, KIAA1191, RIC8B, AC245187.1, ENSG00000257906, ENSG00000237590, ENSG00000249852, ENSG00000233672, SPSB1,
HAUS6, LINC02371, PPIB, GNG11, AKR1C6P, AL606537.1, LOC100129135, RTN1, AC080011.1, ENSG00000256083, RNA5SP240, NDFIP2, ZNF568, ADCY2, RRN3P4, RDM1P5, LILRA4, ENSG00000227969, TTC36-AS1, BARX1, MSANTD4, AL136301.1, CDRT15L2, WAPL, ENSG00000227573,
ENSG00000225259, AC132219.1, BBS5, TFDP3, AC020559.1, SLC37A4, RNA5SP442, RNU6-155P, NR2E1, TMEM106C, RNU6-1201P, RSKR, ENSG00000213790, CASKIN2, ENSG00000229559, AC091180.4, SEC23B, ENSG00000230091, LINC02010, RNU6-1137P, RPL37P14, ENSG00000206976, CLVS1, AC013472.2, SNORA65,
SRGAP2, CHCHD5, RNASEH1-DT, AC008572.1, TRIM47, ENSG00000214821, AP005482.2, ENSG00000251623, FAM240C, DNTT, RASA2, RP1, SCNN1G, ENSG00000258728, SNORA23, ENSG00000276664, SELE, ENSG00000214646, BLVRBP1, RNU6-450P, NDUFS5P1, POMZP3, NSUN6, PTGS1, EXPH5,
TTC39A-AS1, KRTAP10-5, PTOV1P1, ENSG00000262147, ENSG00000263884, ENSG00000257830, ENSG00000258623, THEMIS, APOL5, SRRM2, RNU6-55P, ENSG00000279196, LINC02951, COX6CP7, ODAD4, MTND2P12, ENSG00000241738, MTCO1P19, AF230666.2, ZNF641, IL22, LOC105374971, IQSEC3P3, ENSG00000251508, ENSG00000280307,
AC012462.2, AP000911.1, KIF3AP1, EMC1-AS1, RN7SKP192, AC073314.1, AC022596.2, RBM23, LAMA5-AS1, AC109454.2, ANAPC7, ZNF446, CCDC39-AS1, ZNF225, RN7SL457P, LOC105375341, MIR663B, GUCA2B, ENSG00000237642, BIN1, AGBL2, MIR6892, MIR429, MRPS9, RBPMS,
LINC02358, AMDHD1, RNU6-230P, B4GALT5, LINC01758, GSC2, CLTB, TSPEAR-AS1, P4HA3, CDSN, LINC01504, KRT18P35, PAGE2, ENSG00000269945, ENSG00000229155, AHNAK2, CYP2A13, RNA5SP439, IGHVII-44-2, ENSG00000230331, GTF2H5, IKBKG, ERICH6, MIR548O, LOC100420019,
L34079.2, EBNA1BP2, GIP, SAXO4, PAFAH1B3, SLC25A18, ENSG00000251635, ENSG00000262333, TUBB8P1, AC009163.1, AC010809.3, EPN3, RPS19P7, AL451007.2, ANXA2R, ENSG00000224689, ENSG00000232352, ENSG00000201395, LOC124901619, ETNPPL, LINC00523, MYRF, ENSG00000249863, LOC124900333, AL355075.3,
SYN1, ITPR1-DT, EEF1A1P4, RNU7-10P, LSS, RNF169, VBP1, PCNX2, C9orf72, AC140725.1, COL6A4P1, ENSG00000229530, ENSG00000215057, PRDM6, MGAM2, RPL36A-HNRNPH2, ST13P15, AC015660.2, POU6F2, AC004069.1, TEX2, RPS6, ENSG00000235182, POLR1C, VLDLR,
ENSG00000238156, TMEM107, ETFBKMT, GREB1L, SACK1F, ECHDC3, LIF-AS1, PTTG1IP, AC092667.1, MFGE8, CCDC126, HHIP-AS1, IHH, AP003068.3, MILIP, SLC29A3, SLC13A3, GPR75-ASB3, TRBJ1-5, AL137802.1, WHAMM, LOC124901165, RARA-AS1, LOC105372747, RPL34P29,
ARPC2, KRT1, RNU6-246P, ENSG00000279332, RPL21P21, AC135178.6, ALDOC, AC010735.2, ITGB1BP1, MIR6856, ENSG00000280208, ENSG00000227610, SLC31A1, NDST1, LOC124908064, FER, ENSG00000213003, ENSG00000184414, MIR450B, PGLS-DT, MRC2, ENSG00000228477, AL513165.1, ENSG00000279833, ENSG00000279610,
SH3PXD2A, DDIT3, AL157400.3, AL358781.1, TMSB4X, ENSG00000270993, MIR6839, WNK2, SOD2P1, RNA5SP87, ENSG00000268790, AHCTF1, GON4L, MAP2K5, ENSG00000257271, ENSG00000228211, DLG1-AS1, LOC101929609, CIAO3, TUB, ENSG00000281010, HJURP, FRAS1, ENSG00000230852, RN7SL734P,
AC022182.2, AC245128.3, NT5C1A, EEF1A1, NRG1-IT1, ENSG00000279455, MIR575, ENSG00000255666, LOC124900204, RPL36AP27, AC009365.4, ENSG00000234337, SLC20A2, MPND, RN7SL574P, ENSG00000267446, C5orf24, ENSG00000257681, NAALADL2-AS3, UBR4, TMEM168, BMF, AL121759.2, ENSG00000262294, AC004594.1,
DEFB113, MMP26, AC005779.1, EXTL1, STK38L, AL121987.1, ARSD, ENSG00000233225, AL589990.1, AC008991.1, CD3G, GPR146, DLGAP5, ENSG00000267375, ENSG00000239809, SNORD32A, UBAC2-AS1, PSAT1, ENSG00000264564, EEF1DP5, PIK3CA, ESD, RPL17P24, AL109945.1, RN7SKP9,
ENSG00000260382, REXO4, AZI2, ENSG00000279584, RPL7AP80, AC087242.1, AC244035.2, C5orf15, VPS28, STIM1, LINC00536, SNORD1C, ENSG00000254733, SNHG19, ENSG00000250293, RNA5SP372, SLC16A14, MAP4K5, IL12A-AS1, ENSG00000231188, PADI4, VAT1, ZNF536, DRD3, AC016737.1,
LOC107984970, ABCA9-AS1, VPS26B, SUGT1P4-STRA6LP, RNF187, ENSG00000261039, LAMTOR3, UPK2, RTN4R, UGDH-AS1, BFSP1, RPS7P1, TMEM35A, BTAF1, ENSG00000215317, ENSG00000276576, ENSG00000251171, BOLL, LOC124900526, ENSG00000229068, ZSCAN31, DOCK7-DT, MARCHF11, SRFBP1, ENSG00000224388,
ENSG00000262133, ENSG00000267140, CHST1, ENSG00000167807, ENSG00000270977, EEF1G, AC109992.2, AL513122.2, BRWD1, NAA38, ENSG00000241539, PRELID2, RPL7AP42, POR, PDE8B, ATP2A1-AS1, AC092112.1, AC004080.4, ENSG00000258033, LOC124904806, DEDD, AJUBA, TMEM171, FAM135A, GBP5,
RNA5SP385, HECTD3, AC008125.1, RN7SL16P, ATP6V1B1, DECR2, ENSG00000239831, EEF1A1P47, ARNT2-AS3, ACSF3, NXPE2P1, AL121892.1, AC105362.1, THAP4, AL133370.1, ENSG00000239696, RPL21P80, RNU6-1036P, ENSG00000254728, EIF2AK3, KRT4, NOAZFP, AL353052.2, ENSG00000278948, ENSG00000234894,
LOC124909376, NCS1, ZNF740, ENSG00000225931, ENSG00000235200, TRIM8, RUBCNL, LBX1-AS1, MIA2, AC005329.2, AC025857.2, LOC124903416, ENSG00000230355, LOX, RPS6KA4, RD3, MTX1, C1orf210, LMF2, PPIAP52, HSPA5P1, ENSG00000257935, TINAGL1, LRRC1, ABLIM2,
GGH, ENSG00000182109, ENSG00000256237, ITIH2, ENSG00000256502, AL589765.1, ENSG00000264503, EID1, LOC124900375, ENSG00000249738, ENSG00000224136, LOC124902062, GPN2-AS1, RN7SKP151, ENSG00000248491, PARLP2, MKKS, CARD11, AC109464.2, AC002553.1, EGFL6, DTX3L, CXCL13, KIF2A, SNORD50B,
ENSG00000277563, LEPROT, ENSG00000227738, NDUFV1-DT, ZNF135, MIR3180-4, SCYL2P1, SFTPB, BLZF1, AC087190.3, AC073487.1, VIPAS39, ENSG00000236816, ENSG00000260992, ENSG00000269486, LOC102724877, ILK, JOSD1, RPS4X, AC106053.1, IGLV4-60, NCBP2AS2, ENSG00000260764, ENSG00000249986, AC005759.1,
KDM4C, HSPA5, TAT-AS1, IFIT1B, UPK3B, AL008721.1, CTNND1, RNU6-40P, TLCD3B, ECM1, ENSG00000274317, NENF, SLBP, ENSG00000235278, AL136982.3, ADSS1, AC010632.2, AC016831.1, SLC52A2, ENSG00000239944, STRBP, RNU6-566P, ANXA7, RN7SKP279, ZYG11A,
ENSG00000258648, ENSG00000269303, JPH2, ENSG00000270223, ENSG00000229413, GCM2, RN7SL329P, RNA5SP243, ENSG00000224322, KRT76, RNA5SP354, TCEAL9, AP001267.2, MAP2K3, SERPINA6, AL591742.2, ENSG00000254860, ENSG00000234658, KCNJ5, PLEKHA6, SNORA31, SLC25A19, MIR378G, MRPS16, VPS45,
GXYLT1P5, GRIP1, LRRIQ3, LOC100131496, ENSG00000279454, GSN, AL160408.4, ZNF629, YWHAG, SRC, POU2AF1, AC113382.2, PSMD10P3, TMEM169, COPB1, COL6A3, TPO, DEK, AMMECR1, ENSG00000232757, AL136984.1, RPLP0, AC106795.2, ASPM, AC092832.2,
ANGEL1, ENSG00000256151, ENSG00000105793, VAX2, RN7SL834P, ENSG00000283117, PHACTR3, BAIAP2, ENSG00000215546, ENSG00000244712, ENSG00000213087, AC006441.1, ZMYND19, MIR548AQ, LINC02590, H3P20, ENSG00000217783, SLC26A10P, SH3TC1, ENSG00000228835, SLC25A21-AS1, MBL3P, SRP68P1, RNA5SP486, CPSF1P2,
C1QTNF5, TFAP4, ZNF778, RAD23B, RGCC, NANOGP6, RNU6-989P, NKRF, FAM218A, RPL36AP21, POLRMTP1, AC114776.1, SYNE2, CLEC4OP, HARBI1, ENSG00000229081, AL031651.1, ENSG00000269025, ENSG00000255265, SSBP2, RNA5SP290, CHRM2, ADAMTS6, NIFKP2, STAG1-DT,
NIPSNAP3A, BUB1B, RPSAP36, LINC01524, RPL21P112, PLD6, WDR83, AMACR, SDHAP2, EBLN1, AC087273.1, ENSG00000220343, AC104794.5, ENSG00000267157, SLC6A17-AS1, EZR, DNAI7, MSANTD3, ENSG00000250432, AP2A1, PSD2-AS1, LOC102467226, AL121906.1, C2orf15, TARBP1,
ENSG00000255551, SLC9A3P2, ENSG00000259215, AL354861.3, CDH5, CORO6, C4orf54, DTD1, TP53RK, PRSS36, ERCC6, RPL27AP2, RNU6-579P, ENSG00000230929, MIR615, AL078581.2, SKA3, ENSG00000258896, AC106745.1, IGKV2D-40, LINC00861, TAS2R19, MIR8066, ENSG00000270799, ENSG00000271609,
SLC49A4, PP2D1, CENPV, AP006287.2, MIR4314, LCMT1, RSPO2, SUPT7L, UNC5B-AS1, LINC00970, ENSG00000255951, MECOM, OSMR, ENSG00000248682, ENSG00000224160, MPZ, ENSG00000279988, GAP43, PLB1, KLK11, SNORA53, CCR5AS, NUBP1, AC017104.3, ABCD4,
ENSG00000224825, FMOD, PPP1R3B-AS1, SACK1D, ENSG00000251244, SMIM35, LINC00707, ADAMTS12, TTL, ENSG00000282100, UBQLN1, H1-4, PCAT7, SNHG5, HLTF-AS1, SIGMAR1, AC002347.2, AL590705.1, SKAP2, ENSG00000232559, CCL3-AS1, OR10G3, ENSG00000237623, AC136285.2, MIR4316,
OR7E46P, RHOF, ENSG00000214549, PATZ1, LOC124904522, ZBTB46, UBE2T, ECM2, LINC01716, ENSG00000260007, RPSAP5, LOC729998, RNA5SP423, GPR17, AC099487.1, LINC02445, FABP5P6, MIRLET7A2, ENSG00000213118, LINC01029, AC007686.2, SOX15, DIP2A, LOC124906209, ENSG00000259318,
DSTNP2, TBC1D21, ENSG00000140650, PODXL, LST1, SNURF, SERPINB3, UBIAD1, ABCA6, GALNT16, ZNF365, CRTAM, PPIAP46, RN7SL230P, ENSG00000228801, AF099810.1, ENSG00000251639, SPTBN1, CASP1, ARHGAP15, ALG10, APRT, NUDC, ENSG00000237704, ENSG00000244246,
LINC00297, PITHD1, ENSG00000130703, PTX4, UBE2G1, CCDC33-AS1, GFER, HCN3, ZNF285, S100A3, RXRG, HRH2, AL353747.2, ENSG00000251345, MAP3K7CL, AC139887.4, EDIL3, ENSG00000229485, UBA6, ENSG00000279183, C1QTNF4, LOC105372753, ENSG00000279446, PLEKHA2, CCDC184,
SCO2, FAM219B, AC131971.1, ENSG00000213761, AC000068.2, ENSG00000223118, ROBO3, HDGFL3, MIR515-2, PCDHB9, ENSG00000262304, CCDC121, MAPK3, DSP, FGF4, TBC1D8, GXYLT2, ENSG00000270954, ADAM20, ENSG00000226510, ENSG00000232553, RNU6-1116P, TRIM15, LPAR1, ENSG00000223880,
SGCB, RCC1L, ENSG00000217878, RNU6-1249P, AC242988.1, SELENOP, ENSG00000278993, MIR548H3, FAM110C, OR10Z1, LOC105371430, SIAE, AP5B1, PPP3CA-DT, AC027682.5, PROC, LINC01600, MIR762, ENSG00000198211, KCNJ12, EPHX4, RRM2B, ZNF584, ENSG00000226473, MMP10,
BHLHA9, RNA5SP242

Factor: FOXA2 (forkhead box A2)
